# PMC3766266-1476-4598-12-70-S2.xlsx-Versteeg NB-GNB up-Gene ID

Organism: Homo sapiens
Source: Enrichr library Rummagene signatures
Set type: gene sets mined from supplementary tables of open-access papers
Resource: https://rummagene.com/

Labelled up (929):
LMTK1, MELTF, GLB1, TNFSF12, ITK, TTC1, HABP4, PPP1R3D, SCG2, AKTIP, HEXIM1, ARID5A, TFPI2, CLTB, P4HA2, MAPK9, AQP11, SIAE, ASAH1, FCGR2A, TGOLN2, PMVK, SLC1A4, TRIM62, CHIC1,
EVI5, CALY, WBP2, SLC44A2, GCLM, PARN, SYT4, PPT2, MTUS2, DLGAP1, RHBDF1, PITPNM3, COL28A1, GBP2, KIAA0319, BCAP31, SLC15A3, PLEKHB1, FICD, GBP1, AMIGO1, SLCO1C1, TRIM35, ST6GALNAC6, PON2,
KLHL21, FCGR2B, THBD, CDH19, EIF2AK3, SELENOW, CDC14B, CISD3, ZNF846, VIT, ANKRD27, PHLDA3, MESD, LRP1B, CCDC28A, TUBA4A, SIRPA, EFR3A, FKBP2, MCAM, MAFG, ALDOC, MBOAT1, DEXI, ECRG4,
MS4A7, IDS, HBEGF, TMEM176A, TFE3, RIMKLA, GZMB, MYOT, NPTN, TNFRSF21, SLC17A5, NSF, PIGH, DNAJA4, CCDC9B, SPAG1, DOK1, RASD1, DOCK1, ANXA5, PALS1, ATP1A2, TPPP3, SLC45A1, GAS2L1,
ZBTB4, SPOCK2, TSPYL2, GAREM1, FRMPD1, ACYP2, PAMR1, XPOT, FUCA2, CLTC, CAPN5, IGSF11, CYTL1, SLC27A4, STOM, CREM, SLC22A23, LAMP2, TRPV2, RNASE1, STOML1, NT5E, PTPRM, MAP1A, CNIH3,
SOX13, LGALS3BP, USP53, NUDT18, CHRM1, GOT1, GBE1, NRIP2, BABAM2, GABBR1, FEZ1, IFFO1, SLC7A14, KIFBP, MTMR11, KCNK5, RHOQ, FMO3, PPP4R4, GALNT14, RNF144B, PPP1R3F, RXRG, TCEAL3, SUMF1,
ASPNAT, TOMM40L, DNAJC13, SYNPO, CLU, DMTN, GABARAPL3, KCTD9, REPS2, HEXB, ZFYVE19, MOXD1, CDC14C, BLOC1S2, OSGIN2, HARS1, USP14, PHF1, WDR7, CD63, TMEM130, PI4KB, SV2B, ITFG1, DUSP22,
AHR, TPM3, PTGES, ATP6V1B2, PEAK1, ANKRD35, INSC, GPC5, UBL3, PCSK1, LARP6, ATP2B4, NEFH, STBD1, RTBDN, TM7SF3, INSYN1, SOX8, TBC1D22A, CYB5R1, MECR, APOL1, ACHE, PLA2G4A, SYNGR3,
EDEM1, NR4A3, LYNX1-SLURP2, SSH1, CHL1, GSTM4, ITGA3, SRXN1, PARP8, IDH3A, ANO10, PMP2, TMEM176B, SYNGR1, WLS, UTS2, COPS7A, RALB, ATP6V0E1, PLCXD3, FCSK, ATP1B3, CRYAB, ITPR1, PITPNA,
SDCBP, RBM24, NCEH1, CYB5D2, TCEAL5, TLR5, NTN4, CPED1, OAZ1, LIN7B, NDST1, ADAM28, MAP4, ENDOD1, PNPO, STAT3, MPV17, BORCS6, CSRP1, PFKFB2, THEMIS2, JADE2, PDE4B, GHITM, SH3BP5,
FTH1, KIAA0513, EMP2, RASSF4, TMEM17, PSEN2, B4GALT6, KLC2, PACSIN1, TNFSF12-TNFSF13, COQ10B, GAS7, ENTPD6, SCN1B, ALDH1A3, MFSD12, TMEM219, LYNX1, MAST3, SLK, WFDC1, BTRC, SPRY2, CD14, DOCK5,
TRPM4, TAPBPL, WNT9A, DMXL1, RDH10, CHMP2B, ITPRID2, SGMS1, ZCCHC24, GABARAPL1, PEA15, PGAM4, CAB39L, ORAI3, ANXA3, ECM1, UBASH3B, ACO1, FGF1, TACC1, STX4, MAPK3, RHBDD2, DRAM1, MAN1C1,
TMEM53, SH3GL2, SNX3, SLC25A4, CAPNS1, TMEM255B, GLI3, TM6SF1, FCGR2C, RTL8A, LYSMD2, TUSC2, NUDT16, KCNK12, SKAP2, USP12, OGDHL, TMEM144, SWAP70, FABP3, CRYZ, TMEM71, FMO2, ECE2, NDUFAF1,
SNCA, ATP1A1, NQO1, CCDC149, TPST1, HSPB8, REXO2, SMIM12, TRIM37, ZNF365, PTHLH, FOSL2, HAS2, CREB3L2, PAK6, MTCH1, HSD3B7, ATF3, TPK1, DHCR7, PRRT3, ADAP2, WBP4, LHPP, TK2,
FAM91A1, B3GALT4, PLAAT3, AHNAK2, NAP1L2, ADAMTSL3, FAM107A, CADM3, TMEM54, TMEM52B, UNC50, EPB41L2, C2CD2L, ABCF3, RNLS, TMEM109, CYSTM1, GLRX2, PCMT1, SBSPON, MAN2B2, MSR1, CHAC1, GLDN, DAP,
RSPO2, PLP1, CEND1, ITGA6, B3GAT3, PRR13, LIMK1, ITPR3, SPHKAP, SERPINI1, TMEM140, RAB20, APMAP, KANK4, SOD1, TSR2, SLC12A5, LAMA2, SNED1, ARL6IP5, PDGFA, BCAR3, S100B, MGLL, QSOX1,
KCND3, PDE7B, FADS3, KCNC4, SNCG, NEDD4L, PEX11B, MAP1LC3A, ZCCHC12, GRM7, TMEM245, RNASEK, ERMP1, EPDR1, RAB31, MBP, EMC7, TMEM45B, SH3BGR, TWF2, GZMH, MVP, OPTN, ITGA7, ATP9B,
KIAA1755, PINK1, CLIP4, CORO2B, CTTN, ALDH5A1, CD59, RRM2B, SNX10, CAMTA2, ACOT8, MARCHF2, SLC25A32, EMC2, ELAPOR1, CAST, LGI4, CPQ, COPRS, HIGD1A, SUSD1, TENT5A, VWA5A, HEPH, NFS1,
MLPH, TIMM10B, ZCCHC18, ARHGAP24, TTYH1, LPAR5, RNH1, TBXA2R, NRIP3, LACC1, FDX2, TREM2, AKAP12, SPATA20, TOM1, GALNT15, RASGEF1A, PPM1M, STX11, PANX1, SERINC1, NGF, FBXO31, GFOD1, RGS16,
ARL1, IL17D, TTC39B, CAPN6, PRDM1, PITPNM2, SLC25A44, RHBDF2, SST, LRPAP1, SELENOM, RNF41, MT3, MOCS1, APOD, TMCC3, ANXA7, COX14, PPM1J, FOLR2, FHIT, NEFL, PARM1, PCYT1A, LMBRD1,
PTPRN, NEU1, HMOX2, RAB7A, STN1, ERAP1, CCDC184, ADRA2A, GSTK1, C3AR1, SLC6A17, PTPRE, ANKH, OTUD1, ST6GALNAC2, BSCL2, KRT9, MYO5A, CNTNAP1, CHPF, MBOAT7, FAM114A1, FGF2, TOM1L2, TOMM34,
GPR17, ACOT13, IGFN1, PARP3, HACD4, SIL1, MEF2D, OSTM1, CLCN6, NQO2, LGI3, IGFBP5, NDRG4, ALKBH5, PDGFB, SYNDIG1, NR3C2, ELL2, PDE8B, MTM1, CPNE6, PTRH1, DNAAF11, WDR5B, HS3ST2,
ANGPTL7, SUSD6, IL13RA2, PRRT1, CCPG1, DHRS3, PCYT2, SERGEF, CRLF1, AXL, CCDC92, CMTM5, FSTL3, APLP2, SH2B3, CDS2, BET1, RNF13, TNFSF13, PLAT, SYN2, GSTM3, NME5, FLYWCH1, HTATIP2,
STIM1, ANXA1, NGFR, EPHX4, ZFYVE28, PDXK, PLCH1, PCYOX1, SYNM, TMTC1, PLEKHA3, SH3KBP1, REM1, BORCS5, CXCL16, AMPD3, WFS1, ZBTB47, BCL7B, RNF180, LAMTOR1, SNX21, ZNF106, PAFAH2, GYG1,
FXR2, LRP11, PYCR2, MPZ, CX3CL1, REEP5, ME1, SRA1, P2RY13, FOLR3, CALCA, PALM2AKAP2, ITM2B, ATG7, DISC1, PTPRU, RTL8C, PLXNB3, AHNAK, SLC18A3, MAFK, NDUFAF3, CH25H, ARHGDIG, AIFM2,
CCNDBP1, PIGV, BTC, TTC39A, PPP1R15A, MICALL2, SHISA4, PNPLA6, MAN2A2, ADCY3, PPP2R1B, ADCYAP1, ITIH5, ACVR1, CGA, PTPRJ, PAPPA, SCIN, CDHR1, FBXO44, RIT2, THY1, CSF1, TSPAN3, SH3RF3,
GALNT17, SLC25A12, RAB22A, PRSS23, GORASP1, ARPP21, SHC4, TMED9, SLC10A3, DAG1, MAMDC2, ASPA, ACP2, DNAJC5, GPN2, PRDM16, AK5, NCDN, GPX3, PHYHIP, DKK3, PPT1, LAIR1, HAP1, MAP1LC3B2,
LRRC73, B9D1, INSIG1, SOX2, NDEL1, RUNX2, CALCR, CRTAC1, TSPAN15, TPP1, OAT, NEIL2, SERINC3, CC2D1B, CBX7, CSF1R, NFE2L1, APOL2, STARD13, MORF4L1, SORBS1, PTGS1, TM2D2, MAP1LC3B, PIK3CB,
MERTK, CYP46A1, SHFL, FBXO2, LY86, KCNA2, LGALS1, SPTBN1, ATP8B4, SPART, MATN2, RUBCN, PRKCD, FCHSD1, SNX25, ZMPSTE24, CHMP4BP1, DNAJC6, RASGRF2, HGF, PLA2G15, RASGEF1C, ODAM, ASL, VIP,
CANX, PMEPA1, RTL8B, ARFGEF2, CDK18, IRAK2, IL13RA1, TPRG1L, TRAF1, TCTA, SERPINB8, KIF1C, HERC3, SYN1, PSMD1, RCAN1, LPL, NCKIPSD, MAT2B, IER3, F2RL2, DYNLT3, TANGO6, ASB1, CLN8,
CFAP263, MAP2K1, FAM174A, KDSR, DYNC1I1, TRNP1, CD99L2, NAPB, GNPTG, RCAN2, SOX10, SDC4, ADAM23, CCM2, HLA-DOA, GGT5, VDAC1, RASSF8, EDEM2, ARHGAP42, CHST3, CMPK1, STAB1, PITHD1, PRKAG2,
TLR7, EHD3, ABCG2, NR1H2, RPS6KA4, PLEKHA4, NDRG2, DOK6, PTPRZ1, NIBAN2, FOXD3, LAYN, CX3CR1, BAG3, HSPB7, GCC2, PARVB, ARHGAP12, RNASE6, GABRQ, CRYL1, PLPBP, BUB1B-PAK6, ITGAM, PLEKHB2,
S100A6, SULT4A1, CHMP4B, RELN, TUBG2, RAB4B, SNCB, RRAGC, TBC1D15, NUDT22, OSBPL1A, SNAPC5, DUSP5, PRNP, CMPK2, PITPNM1, ITGB4, GDA, CD82, CLDN11, DAAM2, CDADC1, ADPRH, RABAC1, PAM,
CD74, NDRG1, MAMLD1, ACSL6, F8, EML2, ISCU, CPEB1, RNF187, DNMBP, PDE4D, SNTA1, ABCA9, NPLOC4, FRA10AC1, FAM131C, OLFML3, CRH, SPINK4, AVPI1, SELP, IGSF1, ATP6AP2, VAMP1, HSPA12A,
TFPT, ZMYND12, YPEL2, CHCHD7, ARL8B, PLPP1, BCL2L2, IGFBP6, CBLN4, VGF, NCAM1, LMLN, BEND6, ANXA6, PRDX1, CYP2U1, GPR34, ELOVL7, ATOSB, PLXDC2, PGAM1, SMIM29, LAIR2, PGPEP1, MYO1E,
PPP2R5B, GBP3, RELT, CSPG5, MCHR1, LHFPL6, SESN2, TRAPPC3, DNASE1L1, PPP2CB, HEY1, KIF16B, BHLHE41, TMBIM1, UXS1, MSRA, ERLEC1, TANGO2, WARS1, SLC25A28, ST3GAL4, CAP2, PSAP, UBE4A, PDE1C,
SEMA3B, ARHGAP20, LTC4S, BLCAP, MOB3C, SPR, MANBAL, HLA-DMA, ANKRD34A, RIPK2, SRPRB, CACNA2D4, SMPD1, NRXN3, TOLLIP, TMEM132B, SPRYD3, LGI1, AFAP1L2, TBXAS1, CAMK1G, CAP1, PLD4, STUB1, KCTD11,
RAB11FIP5, KLF5, CBR3, HPCAL1

Study: PMC3766266
